Weight
Homo sapiens, Harmonizome dataset GWAS Catalog SNP-Phenotype Associations

The mass or quantity of heaviness of an individual. It is expressed by units of pounds or kilograms. (Experimental Factor Ontology, EFO_0004338)

Link: https://www.ebi.ac.uk/gwas/search?query=Weight
Set type: phenotype
Association: gene-phenotype associations by manual GWAS curation
Measurement: genetic association by data aggregation from genome-wide association and other genetic association studies

Genes (12):
FTO SH2B1 BDNF-AS SEC16B ANAPC4 CEP120 CEP112 BICD1 DUSP29 LPP ANKRD20A19P ADAMTS14
